maturity-onset diabetes of the young
Homo sapiens, GenCC gene-disease validity submissions

Identifier: MONDO:0018911

Genes (12):
- ABCC8 (ATP binding cassette subfamily C member 8): supportive (autosomal dominant, Orphanet) PMID:21989597; strong (autosomal dominant, PanelApp Australia) PMID:21054355 PMID:32027066
- BLK (BLK proto-oncogene, Src family tyrosine kinase): supportive (autosomal dominant, Orphanet) PMID:19667185
- CEL (carboxyl ester lipase): supportive (autosomal dominant, Orphanet) PMID:21844708
- GCK (glucokinase): supportive (autosomal dominant, Orphanet) PMID:21844708 PMID:22498247
- HNF1A (HNF1 homeobox A): supportive (autosomal dominant, Orphanet) PMID:21844708 PMID:22498247
- HNF4A (hepatocyte nuclear factor 4 alpha): supportive (autosomal dominant, Orphanet) PMID:21844708 PMID:22498247
- INS (insulin): supportive (autosomal dominant, Orphanet) PMID:22498247
- KCNJ11 (potassium inwardly rectifying channel subfamily J member 11): supportive (autosomal dominant, Orphanet) PMID:22701567
- KLF11 (KLF transcription factor 11): supportive (autosomal dominant, Orphanet) PMID:21844708
- NEUROD1 (neuronal differentiation 1): supportive (autosomal dominant, Orphanet) PMID:21844708 PMID:22498247
- PAX4 (paired box 4): supportive (autosomal dominant, Orphanet) PMID:17426099 PMID:21263211
- PDX1 (pancreatic and duodenal homeobox 1): supportive (autosomal dominant, Orphanet) PMID:21844708 PMID:22498247
